# Coiled-coil homodimeric tethering factors (TETH-CCH)

Organism: Drosophila melanogaster
Source: FlyBase gene groups

Golgins (GOLG) (12):
CG5447 CG9356 GCC185 GCC88 GM130 Gmap Golgin104 Golgin245 Golgin84 Golgin97 lva Tmf

Identifier: FBgg0000065
Parent terms: subgroup of Tethering factors (TETH-F)
Child terms with annotated genes: Golgins (GOLG) (12)
